Organism: Saccharomyces cerevisiae S288C
Source: Saccharomyces Genome Database phenotype annotations

Genes whose perturbation gives this phenotype (217):
- ACF4: null, systematic mutation set PMID:23151179
- AIM14: null, systematic mutation set PMID:23151179
- AIM17: null, systematic mutation set PMID:23151179
- APS2: null, systematic mutation set PMID:23151179
- ARF1: null, systematic mutation set PMID:23151179
- ARN1: null, systematic mutation set PMID:23151179
- ARO2: null, systematic mutation set PMID:23151179
- ARO7: null, systematic mutation set PMID:23151179
- ASN1: null, systematic mutation set PMID:23151179
- AST2: null, systematic mutation set PMID:23151179
- ATG23 (Atg23p): null, systematic mutation set PMID:23151179
- ATG36 (Atg36p): null, systematic mutation set PMID:23151179
- ATG7: null, systematic mutation set PMID:23151179
- BRO1 (Bro1p): null, systematic mutation set PMID:23151179
- BSD2: null, systematic mutation set PMID:23151179
- BUD25: null, systematic mutation set PMID:23151179
- CCW14 (Ccw14p): null, systematic mutation set PMID:23151179
- CHC1: null, systematic mutation set PMID:23151179
- CHS3: null, systematic mutation set PMID:23151179
- CIN2: null, systematic mutation set PMID:23151179
- CRN1: null, systematic mutation set PMID:23151179
- CSE2: null, systematic mutation set PMID:23151179
- CSM2: null, systematic mutation set PMID:23151179
- CST6: null, systematic mutation set PMID:23151179
- CTF18: null, systematic mutation set PMID:23151179
- CUZ1: null, systematic mutation set PMID:23151179
- DAS1: null, systematic mutation set PMID:23151179
- DCV1: null, systematic mutation set PMID:23151179
- DFP4: null, systematic mutation set PMID:23151179
- DID2: null, systematic mutation set PMID:23151179
- DID4: null, systematic mutation set PMID:23151179
- EAF6 (Eaf6p): null, systematic mutation set PMID:23151179
- EAR1: null, systematic mutation set PMID:23151179
- ECM34 (Ecm34p): null, systematic mutation set PMID:23151179
- ECT1 (ethanolamine-phosphate cytidylyltransferase): null, systematic mutation set PMID:23151179
- EFM4: null, systematic mutation set PMID:23151179
- EMA17: null, systematic mutation set PMID:23151179
- EMC2 (Emc2p): null, systematic mutation set PMID:23151179
- EMC3: null, systematic mutation set PMID:23151179
- ENB1: null, systematic mutation set PMID:23151179
- EPS1: null, systematic mutation set PMID:23151179
- FAP1: null, systematic mutation set PMID:23151179
- FIS1: null, systematic mutation set PMID:23151179
- FMC1: null, systematic mutation set PMID:23151179
- GAL1: null, systematic mutation set PMID:23151179
- GLG1: null, systematic mutation set PMID:23151179
- GLO1: null, systematic mutation set PMID:23151179
- GMH1: null, systematic mutation set PMID:23151179
- GPH1: null, systematic mutation set PMID:23151179
- GPP1: null, systematic mutation set PMID:23151179
- GRX5: null, systematic mutation set PMID:23151179
- GSH2: null, systematic mutation set PMID:23151179
- HEF3: null, systematic mutation set PMID:23151179
- HLR1: null, systematic mutation set PMID:23151179
- HMT1: null, systematic mutation set PMID:23151179
- HOM6: null, systematic mutation set PMID:23151179
- HSC82: null, systematic mutation set PMID:23151179
- HUL5: null, systematic mutation set PMID:23151179
- HUR1: null, systematic mutation set PMID:23151179
- IMA5: null, systematic mutation set PMID:23151179
- IML2: null, systematic mutation set PMID:23151179
- JJJ2: null, systematic mutation set PMID:23151179
- KAP122: null, systematic mutation set PMID:23151179
- LOG1: null, systematic mutation set PMID:23151179
- MAL32: null, systematic mutation set PMID:23151179
- MAP1: null, systematic mutation set PMID:23151179
- MCH2: null, systematic mutation set PMID:23151179
- MIP6: null, systematic mutation set PMID:23151179
- MKT1: null, systematic mutation set PMID:23151179
- MLO127: null, systematic mutation set PMID:23151179
- MME1: null, systematic mutation set PMID:23151179
- MON1: null, systematic mutation set PMID:23151179
- MRK1: null, systematic mutation set PMID:23151179
- MRP35: null, systematic mutation set PMID:23151179
- MRPL35: null, systematic mutation set PMID:23151179
- MRPL50: null, systematic mutation set PMID:23151179
- MRPS12: null, systematic mutation set PMID:23151179
- MRX19: null, systematic mutation set PMID:23151179
- MUP3: null, systematic mutation set PMID:23151179
- MVB12: null, systematic mutation set PMID:23151179
- NAS2: null, systematic mutation set PMID:23151179
- NAT3: null, systematic mutation set PMID:23151179
- NAT5: null, systematic mutation set PMID:23151179
- NCA2 (Nca2p): null, systematic mutation set PMID:23151179
- NCE101: null, systematic mutation set PMID:23151179
- NCL1: null, systematic mutation set PMID:23151179
- NGG1: null, systematic mutation set PMID:23151179
- NHX1: null, systematic mutation set PMID:23151179
- NIT2: null, systematic mutation set PMID:23151179
- NNF2: null, systematic mutation set PMID:23151179
- NNT1: null, systematic mutation set PMID:23151179
- NOT3: null, systematic mutation set PMID:23151179
- NQM1: null, systematic mutation set PMID:23151179
- NUC1: null, systematic mutation set PMID:23151179
- OAF3: null, systematic mutation set PMID:23151179
- OPI8: null, systematic mutation set PMID:23151179
- OPT1: null, systematic mutation set PMID:23151179
- OPT2: null, systematic mutation set PMID:23151179
- PAU11: null, systematic mutation set PMID:23151179
- PAU13: null, systematic mutation set PMID:23151179
- PCI8 (Pci8p): null, systematic mutation set PMID:23151179
- PCL9: null, systematic mutation set PMID:23151179
- PDA1: null, systematic mutation set PMID:23151179
- PDC6: null, systematic mutation set PMID:23151179
- PDP3: null, systematic mutation set PMID:23151179
- PEP1: null, systematic mutation set PMID:23151179
- PEP12 (SNAP receptor PEP12): null, systematic mutation set PMID:23151179
- PEX2 (ubiquitin-protein ligase peroxin 2): null, systematic mutation set PMID:23151179
- PEX5: null, systematic mutation set PMID:23151179
- PEX8: null, systematic mutation set PMID:23151179
- PHO90: null, systematic mutation set PMID:23151179
- PIL1: null, systematic mutation set PMID:23151179
- PKP1: null, systematic mutation set PMID:23151179
- PLP1 (Plp1p): null, systematic mutation set PMID:23151179
- PMR1: null, systematic mutation set PMID:23151179
- PPM2: null, systematic mutation set PMID:23151179
- PRM6: null, systematic mutation set PMID:23151179
- PRS4: null, systematic mutation set PMID:23151179
- PSY2: null, systematic mutation set PMID:23151179
- PXP3: null, systematic mutation set PMID:23151179
- RAD4: null, systematic mutation set PMID:23151179
- RBG2 (Rbg2p): null, systematic mutation set PMID:23151179
- RCI37: null, systematic mutation set PMID:23151179
- REC8: null, systematic mutation set PMID:23151179
- RIM11: null, systematic mutation set PMID:23151179
- ROM1: null, systematic mutation set PMID:23151179
- RPL26B: null, systematic mutation set PMID:23151179
- RPS4A: null, systematic mutation set PMID:23151179
- SBP1: null, systematic mutation set PMID:23151179
- SET2: null, systematic mutation set PMID:23151179
- SFT2 (Sft2p): null, systematic mutation set PMID:23151179
- SGE1: null, systematic mutation set PMID:23151179
- SHR5: null, systematic mutation set PMID:23151179
- SIM1: null, systematic mutation set PMID:23151179
- SIP2: null, systematic mutation set PMID:23151179
- SLZ1: null, systematic mutation set PMID:23151179
- SMF3: null, systematic mutation set PMID:23151179
- SNF8: null, systematic mutation set PMID:23151179
- SNX4: null, systematic mutation set PMID:23151179
- SOK2: null, systematic mutation set PMID:23151179
- SOP4: null, systematic mutation set PMID:23151179
- SPE4 (spermine synthase): null, systematic mutation set PMID:23151179
- SPO22: null, systematic mutation set PMID:23151179
- SPT3: null, systematic mutation set PMID:23151179
- SRN2: null, systematic mutation set PMID:23151179
- SRO77: null, systematic mutation set PMID:23151179
- STP22: null, systematic mutation set PMID:23151179
- SWM2: null, systematic mutation set PMID:23151179
- SWP82: null, systematic mutation set PMID:23151179
- TED1: null, systematic mutation set PMID:23151179
- TMA108: null, systematic mutation set PMID:23151179
- TOM1: null, systematic mutation set PMID:23151179
- TPD3: null, systematic mutation set PMID:23151179
- TPK1: null, systematic mutation set PMID:23151179
- TRM10: null, systematic mutation set PMID:23151179
- TRP3: null, systematic mutation set PMID:23151179
- UNG1 (uracil-DNA glycosylase): null, systematic mutation set PMID:23151179
- URA1: null, systematic mutation set PMID:23151179
- URC2: null, systematic mutation set PMID:23151179
- VAM10: null, systematic mutation set PMID:23151179
- VHS2: null, systematic mutation set PMID:23151179
- VID28: null, systematic mutation set PMID:23151179
- VMA1: null, systematic mutation set PMID:23151179
- VPR1: null, systematic mutation set PMID:23151179
- VPS1: null, systematic mutation set PMID:23151179
- VPS15: null, systematic mutation set PMID:23151179
- VPS16: null, systematic mutation set PMID:23151179
- VPS17: null, systematic mutation set PMID:23151179
- VPS20: null, systematic mutation set PMID:23151179
- VPS24: null, systematic mutation set PMID:23151179
- VPS25 (ESCRT-II subunit protein VPS25): null, systematic mutation set PMID:23151179
- VPS27: null, systematic mutation set PMID:23151179
- VPS28: null, systematic mutation set PMID:23151179
- VPS29: null, systematic mutation set PMID:23151179
- VPS3: null, systematic mutation set PMID:23151179
- VPS36: null, systematic mutation set PMID:23151179
- VPS38: null, systematic mutation set PMID:23151179
- VPS4: null, systematic mutation set PMID:23151179
- VPS45: null, systematic mutation set PMID:23151179
- VPS51: null, systematic mutation set PMID:23151179
- VPS60: null, systematic mutation set PMID:23151179
- VPS8: null, systematic mutation set PMID:23151179
- VPS9: null, systematic mutation set PMID:23151179
- WHI2 (Whi2p): null, systematic mutation set PMID:23151179
- YBR184W: null, systematic mutation set PMID:23151179
- YCK2: null, systematic mutation set PMID:23151179
- YDL242W: null, systematic mutation set PMID:23151179
- YGL138C: null, systematic mutation set PMID:23151179
- YGL140C: null, systematic mutation set PMID:23151179
- YGR045C: null, systematic mutation set PMID:23151179
- YGR079W: null, systematic mutation set PMID:23151179
- YGR107W: null, systematic mutation set PMID:23151179
- YGR111W (uncharacterized protein): null, systematic mutation set PMID:23151179
- YHL037C: null, systematic mutation set PMID:23151179
- YHL042W: null, systematic mutation set PMID:23151179
- YIA6: null, systematic mutation set PMID:23151179
- YIL014C-A: null, systematic mutation set PMID:23151179
- YIL028W: null, systematic mutation set PMID:23151179
- YIL086C: null, systematic mutation set PMID:23151179
- YIR016W: null, systematic mutation set PMID:23151179
- YJL182C: null, systematic mutation set PMID:23151179
- YJL215C: null, systematic mutation set PMID:23151179
- YKL222C: null, systematic mutation set PMID:23151179
- YKR033C: null, systematic mutation set PMID:23151179
- YNL040W: null, systematic mutation set PMID:23151179
- YNL143C: null, systematic mutation set PMID:23151179
- YNL190W (uncharacterized protein): null, systematic mutation set PMID:23151179
- YNR005C: null, systematic mutation set PMID:23151179
- YNR025C: null, systematic mutation set PMID:23151179
- YPL264C: null, systematic mutation set PMID:23151179
- YPR039W: null, systematic mutation set PMID:23151179
- YPR170C: null, systematic mutation set PMID:23151179
- YPR172W: null, systematic mutation set PMID:23151179
- YPR195C: null, systematic mutation set PMID:23151179
- YPR196W: null, systematic mutation set PMID:23151179
- YRA2: null, systematic mutation set PMID:23151179
- ZRT3: null, systematic mutation set PMID:23151179

Phenotype: chemical compound accumulation: increased (cadmium cation)
Parent terms: is a chemical compound accumulation: increased
